Organism: Danio rerio
Source: Gene Ontology annotations
Aspect: biological process
Evidence codes: IMP mutant phenotype

Genes annotated directly (2):
- inpp5b (inositol polyphosphate-5-phosphatase B): acts upstream of or within, IMP PMID:23805271
- ocrl (OCRL inositol polyphosphate-5-phosphatase): acts upstream of or within, IMP PMID:23805271

GO term: response to epinephrine
Any process that results in a change in state or activity of a cell or an organism (in terms of movement, secretion, enzyme production, gene expression, etc.) as a result of an epinephrine stimulus. Epinephrine is a catecholamine that has the formula C9H13NO3; it is secreted by the adrenal medulla to act as a hormone, and released by certain neurons to act as a neurotransmitter active in the central nervous system.
Identifier: GO:0071871
Synonyms: response to adrenaline stimulus; response to epinephrine stimulus
Parent terms: is a response to chemical
